Organism: Caenorhabditis elegans
Source: GTRD 18.06 (part 1 of 2)
Method: at least one ChIP-seq meta-cluster of the factor in the promoter, -1000 to +100 bp from the transcription start site

Bound genes (5176):
WBGene00014038 C04A2.t1 C18A11.1 T24C12.3 rtw-5 M03A8.3 T05A6.19 21ur-2771 clec-75 D1046.11 R03H10.1 K02A4.4 mak-2 T15B7.10 T21B4.20 F54H5.2 acdh-11 rpl-28 C09H10.11 puf-9 M04C3.2 pab-2 kin-29 pmp-5 tufm-2
mdt-6 21ur-8451 bltp-3B C29F7.3 his-6 C06G1.11 inx-15 tmed-1 21ur-14817 zyg-11 rps-19 C18E3.3 21ur-3758 spp-26 F16G10.6 adbp-2 C16H3.6 atg-9 F37C4.6 cyp-13A1 T13H5.1 fshr-1 C26E1.2 F52G2.3 F25H2.4
21ur-6496 W04C9.4 F18A11.3 ttc-36 F44E2.9 zip-6 nhr-57 clec-66 C35B1.5 Y67D8A.7 clec-67 F22F1.9 rund-1 cest-26 R04D3.t3 csb-1 Y38C1AA.15 F33C8.7 ZK678.11 21ur-13550 C56A3.5 ubc-3 F54D5.3 T08B2.t1 21ur-14678
syd-2 B0395.3 cest-2.1 F19H8.t1 F54C9.16 mboa-7 C35B8.3 F55G7.t2 21ur-2893 F53F8.t1 C16D9.12 mdt-19 wts-1 nhr-195 immt-1 R03G8.4 apb-1 nhr-220 F13H10.10 fbxa-35 B0348.10 F39B2.3 lex-1 rnf-1 sup-24
ras-2 F22D3.7 F59C12.10 C53C7.t2 epn-1 syx-6 W06B11.7 lst-5 hmg-1.1 Y39A1A.21 R07A4.5 clc-26 H06I04.13 R11E3.2 spe-46 F29F11.21 ntl-11 hum-5 F37B12.3 hum-8 Y71F9AL.19 21ur-8851 21ur-7318 21ur-11261 ubc-9
T14B4.3 ztf-13 tbc-18 ugt-32 21ur-8085 21ur-11484 srp-7 pqn-54 M01H9.3 F48C5.8 C50H2.13 F23A7.t1 T21B4.19 T24D5.4 C34E10.10 F32F2.3 C41C4.15 F46F11.1 snr-1 fbxc-29 miga-1 F55C5.12 R11.t1 C31H2.13 gtl-1
R02E12.9 21ur-7991 Y43B11AR.7 Y54G2A.65 F19B2.6 F28F8.t4 21ur-9628 ZC434.9 C16A3.14 mtm-5 F07H5.5 21ur-11384 21ur-15024 cept-1 vha-6 mus-101 mir-5592.1 nduc-2 nhr-49 F25H10.2 21ur-11543 Y37A1B.337 cars-2 T27A8.8 K04D7.17
21ur-15008 C34D10.1 21ur-8140 C52E2.2 K08B12.7 F21C10.10 D2021.5 R09F10.16 B0244.t1 C07H4.1 F46F11.8 phaf-1 let-721 C06E4.6 nhx-6 lbp-3 pccb-1 agt-2 pitr-1 ztf-27 Y7A9D.66 paic-1 T01G1.t2 nhr-153 blmp-1
21ur-6961 col-149 F28F5.6 sna-3 zipt-7.2 dod-23 ymel-1 pqn-70 21ur-14412 spn-4 lact-6 ZK185.3 mig-13 C18B2.4 Y39A1B.6 eaf-1 C09E7.4 srz-56 sam-4 oac-54 hrpf-2 ntl-2.2 pkc-2 R11.t2 rps-12
Y17G9B.5 Y87G2A.2 snrp-3 T23B12.6 T28F2.1 F10D7.5 C15B12.1 Y55F3BR.11 W09D6.t1 F02D10.t2 F36H1.15 zip-11 T14G8.3 W01C8.13 math-20 F32A5.8 tbc-1 F28C10.3 M163.19 sec-61.G col-71 Y119D3B.21 K09C4.10 vab-19 C49F5.9
vps-13D T26C12.1 suca-1 F42A10.12 nrde-2 Y40H7A.10 Y57A10A.14 K08F11.6 C13A10.1 mir-82 cyp-13A12 fahd-1 ifc-2 Y18D10A.4 Y113G7B.26 kin-3 C55A6.10 R13H8.4 act-1 ZK1290.19 lipl-1 K10B2.4 dkc-1 F08F1.19 Y43F8C.13
E01A2.9 21ur-2267 ZC449.10 dhgd-1 glo-4 prp-31 gln-1 21ur-1041 fbxa-219 ZK757.7 mmad-1 scav-3 ugt-17 nhr-79 F18G5.t2 F38E1.6 mat-1 alh-8 F47G4.11 aha-1 Y71A12B.30 VC5.2 F10E9.4 T10B10.14 ZK1307.1
T14F9.13 D1053.2 ZK813.4 21ur-8482 hex-2 F35H12.5 T13A10.1 let-767 ttr-45 smcl-1 ucp-4 T09E11.11 eef-2 F43C9.5 F53H8.3 C18B12.4 Y54E10A.26 C17D12.8 C08D8.3 21ur-10411 T14F9.20 F55A11.4 Y34B4A.13 tax-6 nol-10
T24H10.11 zip-9 T26H5.11 C28G1.t3 21ur-6078 sulp-2 sms-3 C02D4.8 21ur-9548 spp-18 algn-6 cbpl-1 B0462.1 T09B4.4 F56H11.12 adh-5 sec-3 21ur-13552 hrg-11.2 gst-44 rps-15 pqn-92 F17H10.1 ran-5 let-522
C06A12.19 ergi-3 sqst-2 C05D2.16 C05D2.13 T19A5.13 C11G10.9 C07A9.14 nrde-4 drap-1 sqst-5 zfp-1 F48C5.7 ska-1 ZK287.9 Y39G8B.1 EGAP9.4 ttx-7 ugtp-1 pmp-1 dvc-1 F53A2.9 C52E2.5 tyr-3 T08G5.11
rft-1 Y17D7B.4 21ur-14318 mbk-2 exc-15 C11G10.t1 K11H12.10 F25H10.5 ZC455.t1 eef-1A.1 pqbp-1.2 sax-1 F38A6.7 npp-3 C25F6.12 21ur-12994 let-504 Y111B2A.12 21ur-5867 R10D12.13 K07D4.1 dhs-7 T11G6.2 islo-1 21ur-8899
T28D6.10 R07C12.2 use-1 C53D5.5 21ur-12469 Y39G10AR.26 lars-1 C34E11.4 C29F7.1 sls-2.16 asm-2 21ur-13946 let-23 Y7A9D.t2 F08F1.3 W01G7.4 F36D4.11 Y25C1A.t1 rpl-23 mpk-2 lpd-7 rib-1 21ur-865 W03C9.5 din-1
sftb-1 lbp-4 W02D7.6 W10C8.12 T06D8.11 plc-2 F44A6.4 WBGene00014465 gsp-1 E02C12.8 21ur-6715 Y17G7B.17 F27C1.2 cyp-35A5 cnk-1 K12H4.5 cest-10 H34I24.2 rad-50 osta-3 F10E9.7 vha-12 21ur-138 bag-1 mlcd-1
C54G4.16 hst-6 W02H3.1 ver-4 21ur-11557 Y17G7B.8 spl-1 21ur-2138 nas-29 ZC449.t1 snfc-5 R04E5.8 W06F12.8 B0334.19 gst-9 F33C8.8 21ur-13027 F02C12.1 T10H4.16 F11A6.9 21ur-5389 Y52B11A.20 T08B2.14 F13H8.1 C09B7.2
T01H3.7 21ur-5716 npr-30 fbxa-158 rpn-2 emre-1 taf-12 rabn-5 K11D9.3 K08D10.14 madf-11 ZC477.3 B0272.3 K09C8.11 F46F3.23 Y74C9A.6 F01D5.1 21ur-4440 T04F3.11 R144.16 mstr-2 F12D9.t6 K12C11.6 cln-3.1 R07B7.20
21ur-5406 dhs-9 F32A11.1 F08F3.8 Y39B6A.41 F18H3.4 F46H5.7 21ur-7490 R53.4 rsp-1 magu-2 ifd-2 F55H12.7 T04C10.7 F42F12.14 lig-4 tap-1 K06A4.10 F53G12.15 F39B1.5 Y60A3A.24 21ur-9242 Y102A11A.1 F42F12.4 B0495.9
btb-16 C14B1.2 sec-23 nspg-10 T09B4.t1 F41D9.6 C11G10.3 C02F5.10 rom-5 ZK829.13 lep-2 K12B6.9 rpl-12 C10H11.14 R10E4.1 R04F11.5 F52E10.8 F38E9.8 21ur-2298 gpx-1 T19B10.17 bre-4 nhr-116 fbxa-29 ZC404.17
21ur-14745 F44E5.14 21ur-14864 C09D4.1 ced-9 C37A2.8 strl-1 21ur-12452 atg-16.1 C04A11.2 ets-4 lgc-43 21ur-11848 M03A1.t1 Y39A1A.t1 clec-205 F08G2.12 lnp-1 W02D7.4 ugt-52 B0350.73 K09D9.1 C01C4.5 Y43F8B.12 T28F2.2
nos-3 acp-7 C07D8.5 cest-9.1 21ur-10927 C33G3.4 21ur-4977 crh-2 rad-54.L T22B7.9 C15H7.6 ztf-7 W02H3.t1 slc-36.2 nhr-133 ZK632.9 dhhc-9 ptc-1 21ur-10431 C33G3.t2 amph-1 folt-3 R05H5.3 F12F6.17 lin-66
21ur-2722 maf-1 F28D1.22 21ur-13 21ur-13039 ari-2 hmg-6 F53B2.8 21ur-4340 F13G3.10 C15C6.5 Y39A1B.9 F18C5.t1 F52B10.11 F10C1.14 ZK1240.9 sur-7 R10E8.7 fbxb-7 tbb-1 nas-39 R03E1.t2 eif-3.C C34F11.18 mig-1
set-21 mth-2 dpm-3 F28E10.5 21ur-7342 fip-1 alh-6 dpy-22 B0496.13 F40B5.6 K03A11.5 E01H11.t1 F46B6.15 ugt-40 K07D4.2 eif-3.B R11.t3 mtss-1 C35A11.4 unc-85 gbh-1 stc-1 R11B5.t2 W02A2.9 21ur-9418
R11E3.1 wrt-3 T12G3.2 lec-11 pqn-71 F21C3.t1 Y73B6BL.282 21ur-789 clu-1 C17H12.5 nsph-1.2 F44E7.4 C34E11.9 cgr-1 C18B2.5 21ur-15294 rps-27A 21ur-7206 C34B4.11 xpo-3 Y40C5A.16 D1037.1 ugt-1 F38H4.15 F42G2.10
ZK1321.4 E02H9.7 T21B4.t1 sav-1 Y48G8AL.17 21ur-15028 F43A11.8 R01B10.7 cnt-1 Y73B6BL.31 nhr-109 Y24D9A.10 Y56A3A.38 wdr-48 lias-1 elo-1 F49H6.8 swsn-3 F12D9.5 git-1 epg-4 ech-9 F56A8.10 fbxa-59 C56E10.3
C33A12.3 F56C3.t1 madd-3 tts-1 fbxc-19 lys-7 lro-1 F53F1.14 clec-214 F36G3.1 T25B9.12 T19D12.2 M03F4.12 R06C1.4 pdi-6 Y95B8A.6 ndc-80 cyp-33C4 F54C9.17 rpl-35 21ur-13704 K08F11.7 ZK994.t3 F10D2.13 svct-1
21ur-15484 W03F8.4 ugt-28 phip-1 T19B4.8 T26H5.9 F16B4.2 F47B8.4 C33D9.3 mab-3 daf-3 F19G12.14 F30D4.1 egl-21 piit-1 nspg-14 rps-28 21ur-10524 ZC250.9 K06A5.3 npp-1 C14B9.14 hpo-8 C44C11.3 arrd-3
pha-2 czw-1 M01A8.1 sax-2 T24B8.7 clip-1 Y54G2A.t4 mir-62 elt-3 ZK525.8 21ur-6736 W09G3.6 T24A6.20 K11H3.5 C17H12.8 knl-2 K10H10.13 dhs-28 lat-1 Y105C5B.15 21ur-12033 Y6G8.6 R04A9.3 nhr-64 lelo-4
nhr-90 mir-70 mir-2214 sup-36 F54C9.12 21ur-13533 cbl-1 fbxa-72 arrd-21 F31F7.5 F39C12.1 C31C9.6 crn-4 mel-32 K11H12.4 ndx-6 21ur-8264 C06B8.7 rps-6 C53A5.18 C27F2.9 C37A2.t1 dpsm-1 hmit-1.1 F37C12.10
F21G4.1 21ur-11634 T25E4.t1 21ur-15414 smg-5 sec-62 F01G12.18 rcs-1 F19D8.9 dod-20 gmps-1 srz-62 Y62F5A.12 gba-2 F41D9.t3 T28B8.1 atic-1 21ur-2987 E02D9.1 vbh-1 W05E10.21 F46H5.4 sec-24.1 Y41E3.459 R13H4.11
met-1 B0507.2 21ur-10364 hpo-15 F57C2.5 C04A11.t1 F08G2.10 F09E5.18 F37C12.21 B0412.7 rack-1 sptl-2 ZK1067.10 Y45G12C.1 F22E10.10 ZC504.13 lron-3 T19C3.11 21ur-10547 acl-4 papl-1 Y106G6C.1 math-27 H12I19.115 Y42H9B.7
rncs-1 F39C12.6 cpf-2 C14F11.29 arrd-8 mrpl-45 pafo-1 clec-62 F17C11.4 Y73B6BL.284 ufd-3 chpf-1 nhr-71 21ur-9930 ari-1.1 C06E4.20 fubl-2 F10G7.10 pfut-1 scd-1 daf-4 nhr-92 W06A7.6 K09A11.t1 C25A11.2
cgh-1 clec-51 Y43F8B.9 gid-2 C03B1.14 F53E10.1 21ur-7288 F02H6.t1 kars-1 C54G7.16 plrg-1 Y66D12A.24 21ur-12852 R04B5.5 K04C2.t1 F16G10.15 K10D11.2 prps-1 sqd-1 thum-1 Y73C8B.3 H22K11.8 cest-13 21ur-8174 T25C12.9
Y37E11B.10 bus-6 21ur-14806 nduf-11 C32F10.4 bbs-9 ZK228.3 mir-794 enol-1 21ur-4757 F40F4.7 clec-10 D2023.1 linc-34 Y73B6BL.283 21ur-8837 C25F6.30 T09A5.17 nhr-182 cyp-43A1 oac-14 T21B10.11 vab-8 mab-10 C48B6.10
F12D9.18 vit-6 let-383 rocf-1 C42D4.17 pek-1 srh-2 C54G4.7 Y14H12A.4 B0432.10 T25E4.1 clec-186 M117.12 F54D11.4 C18H7.16 C50B6.7 sdc-2 B0244.9 ubh-4 rbg-3 cap-2 fld-1 sma-3 cyn-5 T04D3.t2
Y34B4A.15 bar-1 F40F11.6 clec-168 F41D9.t4 21ur-11359 21ur-11002 C55H1.1 R74.11 Y71D11A.7 ceh-38 Y53G8AM.8 ceh-60 Y76A2B.9 F19C6.8 Y32F6B.7 C12C8.t3 T21H8.8 Y48G8AL.19 Y53F4B.47 cest-3 F36A2.9 F09B12.3 Y14H12A.2 B0334.12
lin-52 mob-2 Y82E9BL.19 chil-19 dnj-11 C25F9.14 iff-2 zig-9 bigr-1 Y39G10AL.t1 F15A8.t1 K09E9.1 R05G6.10 wshc-2 F16B12.6 H23N18.6 C42D8.t1 slc-25A42 ruvb-2 ima-2 C34G6.13 rte-2 sma-1 K11E4.t5 T28B11.13
F22D3.4 tag-52 F32A6.12 ccm-2 K03C7.11 K08D8.5 21ur-14312 F52D10.7 rde-8 C42D4.13 vha-13 nhr-10 cpz-1 rpl-31 W09D10.5 gmeb-1 21ur-11090 F08G2.4 idpp-5 F55H12.3 C34C12.9 Y38F2AL.12 btf-1 C25F6.23 sqv-3
C40C9.8 sri-5 W04G3.11 gst-28 F07A11.13 Y105E8B.15 F14B8.t1 T23H2.3 F41H10.4 C05H8.3 lst-6 unc-94 21ur-14961 C37C3.2 Y37B11A.5 W04D2.14 ska-3 21ur-7899 F56E3.8 F13H10.8 C31H2.6 kynu-1 atg-13 sip-1 atp-1
linc-81 prx-11 F55A12.5 tsr-2 faah-2 bra-1 hint-3 srh-13 aagr-2 21ur-9975 21ur-14672 dyn-1 ugt-31 bop-1 cyp-13A7 C07H6.2 rpl-3 teg-1 lin-28 emb-1 srr-4 ipgm-1 21ur-9114 C14A4.6 C39F7.7
spe-48 21ur-6599 pqn-18 vps-25 clec-126 K02E10.4 zipt-2.3 K10D2.5 K12B6.11 F55G1.7 F54G8.6 R12C12.13 spk-1 21ur-13377 F49E2.t1 21ur-4709 C30G12.9 Y57A10A.38 C06A5.3 K11C4.9 F46A8.1 ZC504.9 rpl-15 21ur-5873 srx-21
mir-243 T24B8.12 ZK546.20 F19G12.8 cav-2 trpp-12 Y71H2AM.20 ncx-7 T04D3.t4 R10E11.5 21ur-6618 F46G10.4 C16C8.t1 R04E5.9 nmgp-1 F55G11.2 supr-1 efl-3 str-7 gldi-7 vha-4 F35F10.1 mep-1 F11G11.5 21ur-14295
C03F11.2 C16H3.t1 T03A1.5 nhr-237 F41D9.9 sls-2.6 tex-2 21ur-14135 F32B4.t1 M03A1.t2 C06E4.3 hmgs-1 F28F8.12 cey-4 dhhc-4 cdc-48.1 fbxb-58 F31E9.3 F41C3.8 C24G6.10 dld-1 R01E6.19 W03D8.8 21ur-4753 Y58A7A.3
spp-5 htz-1 inft-2 M28.10 fbxa-3 gck-1 gcl-1 F19C7.2 set-16 ugt-18 fat-4 F15A8.11 acl-8 C49F5.12 21ur-1645 Y106G6H.16 F17C8.12 F59G1.13 odd-1 F13G3.13 F25D1.11 B0303.7 21ur-3242 21ur-7367 zipt-9
eif-3.D Y61A9LA.10 F42D1.5 F58A6.1 Y6G8.9 rsp-5 F59B1.2 cpt-6 clc-20 Y62E10A.13 F18C5.13 21ur-1261 F22E5.17 psme-4 fpn-1.2 ugt-62 gpa-1 cest-5.2 F10C1.t2 21ur-6072 F22F1.8 C06A6.9 linc-69 usp-3 R08B4.10
21ur-9606 adk-1 C24G6.12 21ur-1591 F59C12.t3 atgp-1 F52E1.14 21ur-3510 mir-354 B0491.t1 F12D9.t2 linc-135 pcca-1 21ur-8200 F22A3.9 trx-3 flr-4 rbm-39 F44E2.3 F09A5.3 C10C5.4 21ur-13444 R186.3 21ur-4681 K02D7.8
sac-2 B0272.4 21ur-1242 21ur-5629 dnbp-1 clec-50 R04E5.t5 klo-1 gcy-35 mpc-1 T01H8.7 pqn-42 dlgr-1 21ur-5535 lin-49 D1007.15 B0280.20 W07E11.1 Y57G11C.1135 F14F7.6 F48D6.5 W01A11.21 M01B12.4 linc-82 ech-6
C42D8.16 pgp-13 cey-2 vit-2 K04C2.10 spd-5 K11C4.11 C18B2.8 try-10 21ur-2462 C40H1.2 21ur-10291 R07C12.1 T06C12.16 pygo-1 lin-46 ivd-1 21ur-9107 Y111B2A.32 cogc-3 cpsf-4 chmp-7 paml-2 piki-1 fbxa-4
T07D3.4 anr-43 Y39G8B.12 Y38F2AR.12 Y73C8B.9 Y37D8A.4 C44H9.6 T19A6.1 T02C12.6 Y47G6A.5 F52B10.13 cee-1 hach-1 mbd-2 srx-89 21ur-2072 K10C8.t1 capg-1 gbh-2 seip-1 C03B1.13 F42G10.t1 Y105E8A.49 sod-4 F17A9.4
crp-1 cyp-14A2 srlf-36 nfya-1 F47G6.6 21ur-2369 sym-2 clec-165 21ur-8099 smd-1 set-4 W07A12.8 acs-1 dcaf-1 21ur-3718 F57B10.16 M01E5.3 T10B5.3 T04C12.16 F31F7.6 21ur-10121 W04A4.7 bckd-1B spe-39 ndub-3
sdc-1 ekl-5 nhr-61 21ur-3147 F55G11.3 lin-61 C25F9.6 21ur-8415 Y24D9A.14 kola-1 C25A1.15 ifas-3 dhhc-1 M01G12.8 hpo-19 nlt-1 cyld-1 inx-16 21ur-6912 K04G2.14 ant-1.2 ZK617.t1 F41D9.12 D2030.2 psf-1
C17H12.2 C25F6.29 clec-140 spc-1 lact-2 cdr-4 nipi-3 T21E3.2 M01H9.4 ZK265.11 lea-1 srbc-79 bir-1 21ur-2132 21ur-9650 klo-2 C54H2.10 B0507.3 C14F11.26 ran-1 ZK617.14 cpr-4 exos-8 ZK177.3 C27H6.5
Y73F8A.1165 21ur-8108 mrpl-12 hpr-9 ugt-51 Y105C5A.15 cdk-7 T10C6.15 C04A2.11 snx-6 T06E8.6 K10B3.5 C01A2.10 nhr-46 F56F10.1 clec-218 K04B12.2 F26F12.3 sid-2 anmt-1 T19B4.5 C35C5.10 B0393.10 dhs-21 F44E7.5
gss-1 F08F3.12 T20D4.13 Y54G2A.t2 dnsn-1 Y34D9A.8 H12D21.10 F59A7.8 znf-598 C46F11.4 fipp-1 F09G2.1 nkcc-1 kola-4 anr-20 W09G10.t3 R07E4.3 H43E16.1 F13H8.11 ugt-58 irld-13 copz-1 M04B2.12 T05F1.11 fau-1
myrf-2 nep-22 asah-1 21ur-15276 E01H11.6 W07E11.7 B0250.15 T18D3.14 clec-71 T28D6.15 sld-2 dnj-7 21ur-9413 W01D2.9 Y71G12B.30 Y62E10A.20 erm-1 Y66D12A.29 K10H10.14 ztf-9 21ur-12331 glr-6 rpl-18A ints-1 srh-35
W03H9.2 F14B4.t1 fbxl-5 21ur-5173 M6.10 rsl-24D1 praf-3 F10A3.17 Y54G2A.44 lipl-3 homt-1 rps-27 C14A11.9 21ur-2808 C44B7.t1 C37H5.13 chd-3 misc-1 wdr-23 npp-20 Y82E9BR.27 zip-4 Y54E10A.10 C02F5.15 ugt-49
sgk-1 F08G2.13 F58D5.t1 cox-6B T28B4.14 21ur-7544 C08D8.6 C54C6.7 snf-1 F32D8.5 mboa-3 F42A10.7 C52G5.t1 cebp-1 T05A12.7 C34F11.10 fbxa-32 M01H9.9 M60.4 aakg-5 R09F10.1 lgc-11 C36B1.13 F30H5.4 21ur-12485
C10C6.8 vps-51 cnep-1 sem-5 ahsa-1 Y38C1AA.1 K11H12.3 21ur-8477 nceh-1 B0285.17 T10B10.t2 T19F4.8 sulp-7 C14F11.16 Y51H7BR.t1 F45G2.t1 rpl-8 clec-265 R52.11 W06B11.9 C44C11.t2 Y42A5A.1 Y41E3.1 F26E4.16 sftd-3
fbxa-156 gstk-1 cyp-33E3 R07G3.16 gldi-8 cpn-1 Y47G6A.37 lipl-5 21ur-13253 rps-4 Y41C4A.12 micu-3 C11E4.11 21ur-15445 nape-2 F43E2.1 C29F7.t2 H20E11.1 pmk-3 C36B1.6 aat-3 txt-4 C40H1.7 panl-3 pmk-2
R07E5.17 Y48A6B.3 cerk-1 21ur-8766 C08B11.13 mut-16 F19B10.14 fbxa-9 F26F4.9 cest-25 21ur-4621 B0280.19 F44E2.8 snx-13 T13C5.6 szy-20 nhr-47 mrpr-1 B0285.14 uvs-1 R04E5.16 ell-1 plc-3 21ur-12748 vig-1
W08E12.7 21ur-9455 ftt-2 F52D10.12 rab-3 C27H5.9 K05G3.t1 ldb-1 ZK899.1 F52B10.6 oac-3 dcs-1 oac-7 F08A7.1 acin-1 cox-6A R04E5.17 21ur-6245 21ur-7600 rbm-26 F56B3.11 sre-1 21ur-4752 T16G1.9 21ur-7910
asah-2 21ur-1908 E02C12.6 cutl-23 21ur-4109 F01D5.14 F55G1.19 Y49G5B.1 C32A3.7 F21D5.3 csn-1 21ur-13201 fbxa-54 srv-1 R03E1.t1 21ur-14492 R12E2.13 F17H10.t1 maph-1.1 F57C12.2 Y38F2AR.14 cutl-15 edc-4 21ur-7234 ghi-1
21ur-10560 acp-5 C28G1.9 F36H1.13 Y66A7A.7 21ur-8209 lact-1 Y66D12A.t1 R53.9 ZK1098.13 F09E5.9 Y76A2B.8 C15H11.11 VF13D12L.3 Y43C5A.2 unc-57 sri-38 C16D9.11 nhr-121 dab-1 F28D1.13 mir-52 C27A12.4 F43C9.t1 klp-13
hsp-3 Y82E9BR.30 Y7A9D.t3 sre-23 cld-9 sls-2.5 linc-43 slfl-5 copb-2 ppw-1 clec-36 cyp-35A2 T07D3.5 C53C7.t3 cua-1 B0523.6 Y59A8B.37 fbxa-31 slmp-1 kbrl-1 asna-2 F18C5.14 F52B10.14 dnj-28 C25F6.9
mfsd-11 21ur-2031 21ur-8646 Y71H2B.8 ugt-20 Y75B12B.11 F59C6.19 F11A10.5 T08A9.t1 nucb-1 F58G6.3 C17H11.2 F09F9.1 C02B4.3 rpb-11 msra-1 21ur-356 vha-14 C04A2.16 21ur-13200 C34B4.13 fkh-7 CC8.2 acaa-2 21ur-6184
viro-2 Y57E12AL.6 prom-1 F09B9.7 W09D6.10 slc-25A37 pms-2 alg-2 21ur-8564 mboa-6 21ur-8591 ttr-48 F44E7.13 T07D3.12 K11E4.t3 F45H7.t1 thoc-7 npp-14 par-5 rps-7 clc-14 D2024.4 Y20C6A.1 F10C1.18 W07G4.t1
coa-4 nhr-225 K12G11.8 dod-21 F53F1.3 F40F11.5 nol-58 R13.6 T04C12.14 F32A5.11 F52H2.14 mrpl-35 Y23H5B.7 C49C3.9 cbp-1 fbxa-80 exoc-7 clec-53 B0285.16 K07A1.19 vab-10 21ur-5733 Y34B4A.7 C02D5.4 nhr-110
erp-44.1 21ur-9569 K02A4.t1 F26G1.11 pho-13 F08G2.17 F54H5.12 linc-143 sel-5 mir-75 M79.6 his-4 snrp-40.1 K04C1.3 T20B12.12 C26G2.7 erfa-3 Y47G7B.2 21ur-12373 ZK892.3 srj-29 mir-5551 adah-1 atad-3 C05C9.t2
H05C05.1 21ur-5279 C04A11.7 21ur-10456 C29F4.7 atf-6 C49H3.14 F19B10.13 F54C9.14 cert-1 F56C4.4 21ur-8407 tre-1 F12D9.13 C28G1.t1 tag-325 F08B12.4 H13N06.9 vit-3 lfe-2 set-2 lin-15B Y87G2A.18 perm-3 ile-2
gst-26 fbxa-48 T03F7.7 K02H8.6 arp-11 21ur-7554 atp-5 WBGene00007069 gtsf-1 R13H4.6 F32D8.13 T04F8.2 fcho-1 mir-4932 gba-1 F22G12.t1 kbp-4 Y38F2AL.10 21ur-15151 C04G6.11 ddp-1 mom-1 vem-1 linc-2 osgn-1
F57G12.8 nrf-6 T19H12.2 21ur-1894 F56F3.t1 ppcd-1 Y54G2A.28 fbxa-51 T05E12.3 srdh-1 sls-2.9 Y37A1B.332 F25D1.10 R107.2 vnut-1 tbc-11 C26C6.9 acsd-1 ins-39 rsd-3 del-5 M142.5 nhr-168 F25B4.4 fbxa-70
Y54G2A.t3 C05A9.11 ptp-4A2 K12G11.12 F07F6.2 nhr-232 T19H12.12 icap-1 K12H4.7 C15C6.t1 moe-3 rps-8 21ur-4100 F48C11.6 ceh-83 algn-13 21ur-11069 K05C4.7 nhr-154 dpy-23 C40C9.t1 F17C11.20 F52B11.5 21ur-10433 unc-70
rme-8 F38E11.14 21ur-11168 F47E1.13 dnj-20 mpst-3 Y73C8B.2 T10B10.t1 K04B12.8 F12F6.1 mrck-1 bmy-1 tatn-1 gtnt-28 ttr-47 F28H6.t2 21ur-11602 acds-10 xbx-9 21ur-13979 F07A11.5 grl-15 mel-46 hpo-34 asp-12
21ur-8879 F23F12.13 Y46G5A.36 daf-22 F18G5.6 F44A2.t1 Y45G12B.2 F28H6.7 smc-6 C02B4.t1 dod-3 F29C4.t1 C52E4.17 prx-3 acox-1.6 col-63 pud-3 nep-26 dec-7 let-754 T27F7.8 sar-1 F09F7.5 sri-17 nfi-1
ccr-4 21ur-3824 slc-17.4 eat-16 kcc-2 C26C6.14 K12C11.3 nhr-31 rgs-7 ctg-2 C06E4.4 Y18H1A.t1 fkb-1 T10B5.13 nhr-58 lev-11 linc-78 nfm-1 lim-8 rbm-5 21ur-8870 F15A8.17 ndua-2 21ur-10941 F32H2.10
sek-4 Y37A1B.330 21ur-6749 sls-2.7 Y54E10A.29 srd-44 C07A9.9 smg-1 mrpl-15 PDB1.1 Y32B12C.1 pak-2 Y39G8B.2 F20D1.3 tag-340 F22F1.t9 txbp-3 K09C8.t1 K09C4.1 cysl-3 clec-170 dgk-2 21ur-6295 Y17G7B.25 ppm-1.G
gldi-3 K02C4.2 ugt-61 K09A11.10 lin-24 F49H6.16 21ur-13556 T28H10.2 Y75B12B.12 F13H6.7 best-7 gldc-1 cah-3 ZK154.4 aipl-1 21ur-10882 T27A3.9 dbn-1 nhr-88 elo-9 ife-3 T25B9.11 ugt-46 F22H10.t1 ttr-46
21ur-6252 meic-1 unc-14 T14F9.2 C12C8.5 F08G5.t2 F47G4.10 nuaf-1 C53C7.6 T08B2.13 C09H10.5 R10D12.7 linc-108 gpa-17 irx-1 Y65A5A.t4 F31B12.3 vha-3 F17C11.24 R10D12.6 F54E2.1 M04B2.13 cyp-33C6 uev-1 T23E1.7
21ur-13616 F48D6.4 21ur-8859 C28A5.11 T20F7.1 F42G4.5 R11H6.2 lin-53 serp-1.2 B0496.1 Y36E3A.2 F38A5.2 ZK1290.14 C11E4.t1 hrpl-1 C25F6.6 math-41 F58F9.3 R10E11.10 H14A12.8 C06H5.9 xpo-1 C06E1.7 B0212.7 dhhc-10
rpl-41.2 fbxa-146 M02F4.1 ZC8.7 mvb-12 ttr-37 C09G9.1 F13C5.2 Y42H9AR.1 mogs-1 linc-60 rmd-2 fbxa-19 ptr-24 cct-1 prmt-6 Y54F10AM.8 C17G1.9 gpap-1 hecd-1 vha-1 rpl-14 F32D8.12 rps-3 spat-3
F48G7.10 C53B7.8 T06H11.18 C06C3.11 C02D4.10 ethe-1 21ur-14826 pals-2 pyk-2 lhgd-1 pnk-4 mfsd-8.1 phm-2 bcmo-2 sym-4 F56A12.10 bir-2 tif-1A mlck-1 pqn-59 cah-4 clc-13 ceh-99 cel-1 ZK994.t2
K09E9.5 21ur-5252 K08B5.t2 ltah-1.1 bath-38 nape-1 Y116F11B.6 Y55F3AR.2 Y54G11A.7 21ur-13889 mdt-22 his-61 shpk-1 ran-4 21ur-13802 mtcu-2 nas-10 slc-25A18.1 F14B8.5 elpc-1 Y47G6A.22 bicd-1 ctsa-3.1 Y56A3A.33 Y70C5A.5
slc-46A kbp-3 epg-6 jmjd-4 R13H4.5 Y46D2A.2 M04C3.1 fbxa-6 Y6G8.2 21ur-8307 21ur-7665 T09B4.t2 ruvb-1 paa-1 fbxc-58 F49C5.14 21ur-15452 taf-4 rml-4 rotr-1 nra-2 fust-1 T04F8.15 F52E10.t5 aars-1
21ur-15562 C45B11.8 F11A10.6 Y48G8AL.18 F48A9.5 ZK856.5 haf-6 ZC443.4 nuo-2 mcm-10 21ur-4616 C25F9.10 fbxa-73 W03G11.t1 vps-72 R10A10.3 21ur-7564 R03E9.6 21ur-14768 pifk-1B prp-18 C49A9.6 ctsa-1.2 F48F7.5 EGAP1.1
nex-1 21ur-9362 Y54E5A.8 aagr-1 nhx-5 hsp-60 F55A11.11 F47D12.9 F54D8.7 21ur-12120 nspa-9 H18N23.2 rpl-37A Y54G2A.40 Y51A2D.18 best-5 famh-136 ZK666.11 linc-123 fce-2 sec-12 taf-3 T21B6.6 vha-8 sup-37
atfs-1 F48A11.4 ttc-7 scav-5 F28H6.t3 T24H10.1 gob-1 M05B5.9 sri-39 21ur-11979 21ur-12279 pals-20 ima-1 syf-2 sma-9 Y4C6B.3 thn-8 rpl-23A.2 Y97E10C.t1 nhr-207 F17C8.8 21ur-6356 Y53F4B.39 C05G5.7 nifk-1
zipt-2.4 nhr-69 W02B12.1 F35E12.10 him-8 alh-11 polh-1 K11D12.13 W07E6.5 21ur-12708 C18E9.5 Y37A1B.336 F48D6.6 21ur-12205 21ur-13151 thn-2 T02B11.8 Y97E10AR.3 cpna-3 21ur-12251 F31A3.7 Y46D2A.1 cgt-2 klp-18 21ur-14051
H01M10.1 21ur-11499 F54B11.5 M05B5.7 vha-19 clec-41 acs-7 F29C4.12 cyc-2.1 W01C9.6 M02H5.8 haf-4 clec-8 mask-1 K04A8.12 F22H10.3 zfp-3 C15H9.4 ckc-1 C17H11.6 T08G11.9 haf-9 cln-3.3 clc-1 F49C5.15
akap-1 tag-120 F28H6.9 F52C9.10 ZK593.11 mrpl-17 twk-10 ipla-2 F53E4.1 C08E8.12 21ur-4427 ZK697.16 C49C8.2 C44H9.5 F10E9.13 cyp-25A1 manf-1 Y40C5A.21 K06A4.13 gst-13 linc-22 spr-1 bub-1 cyp-32B1 arf-1
rhgf-3 C41H7.2 Y54G2A.52 ubc-6 enpl-1 ugt-39 adss-1 21ur-12756 tag-343 Y17D7B.10 21ur-7233 imb-2 R07B1.5 tank-1 xnd-1 F13A7.12 21ur-3796 C24B9.3 glp-4 srh-269 C03F11.4 C54G10.1 21ur-3250 nhr-255 K04A8.20
wwp-1 tsp-21 gst-20 21ur-10649 C09H10.13 T25E4.3 C52B11.5 C30F12.2 gcst-1 Y38H6C.24 F19G12.4 R13A5.16 T22B7.7 ppfr-1 21ur-1301 asp-1 rom-1 sls-2.2 F42F12.t1 tsn-1 fbxa-77 Y51A2D.13 apm-1 T03F6.3 R02E12.t1
srg-20 C34B4.2 lys-4 fubl-3 F25E5.1 pqn-16 C06G4.t1 mics-1 F15A8.12 T02G6.t1 rbpl-1 R05G6.5 K11H3.t2 chaf-2 21ur-4917 F13H10.3 21ur-1655 mut-15 21ur-3774 ugt-12 lem-4 unc-52 F22E10.6 B0244.t2 let-630
eef-1G pkhm-2 dnj-29 Y39B6A.21 C42D8.14 F52C9.t1 imb-3 C43G2.26 C49H3.3 H03A11.2 R10E8.1 cdc-6 ret-1 F09C8.1 oac-20 zip-1 plpp-1.2 rpl-10a C02B8.6 nstp-6 unc-37 Y69A2AR.41 dap-1 R08D7.4 C10C6.13
tos-1 Y7A9D.63 mir-800 21ur-12794 scpl-3 T19A5.8 hacd-1 svh-5 acdh-9 comt-4 Y119D3B.12 T28C6.7 F21C10.3 F39G3.3 T03E6.t1 app-1 nhr-45 elt-7 ZK816.9 cpr-1 nmad-1 F48C5.2 K02A6.3 chch-3 cct-7
eelo-2 phb-2 C37C3.9 C17H12.35 vha-10 sek-3 H11E01.3 btb-17 rde-3 H08J11.8 F09C8.5 mcrs-1 F17E5.2 dod-22 C44E12.1 R08C7.12 mir-8186.2 cwf-19L2 cyp-33A1 fah-1 K11E4.11 ttr-36 Y37H2B.1 C05C12.4 F59C12.t2
F29F11.7 F22B3.20 21ur-11781 R06F6.8 ZK112.4 C56G7.4 unc-16 vgln-1 sms-2 R04D3.13 F31A3.3 C25F6.11 rpb-4 C49F5.8 Y56A3A.7 gap-3 F49H12.11 F53C3.1 ZK262.t1 ccz-1 dna-2 rga-2 his-72 mir-61 21ur-10648
zip-3 pix-1 irg-4 T16G1.18 21ur-5791 21ur-11631 lap-2 xrep-4 F42A10.9 F23C8.14 K10G6.5 mma-1 T06D8.9 rpl-11.2 gst-33 F44E5.4 21ur-220 lmp-2 C04C11.8 C29F3.7 T28F2.t1 21ur-15103 21ur-5251 his-37 catp-6
C25F9.5 catp-2 bbln-1 C53C11.2 rpl-35A malt-1 F55A11.1 picd-1 C15B12.2 M106.6 T06H11.t2 C40C9.6 WBGene00016275 ugt-23 lrk-1 ZK470.2 21ur-8481 F20D12.10 gpdh-2 cest-34 drd-50 sucl-1 mig-22 linc-83 C05D2.12
T04F8.t1 B0250.19 T04B8.5 F47G6.t1 dnj-14 M04D5.3 LLC1.120 ZK858.10 C10A4.10 Y69A2AR.t3 clec-86 cdap-2 F02H6.72 Y7A5A.1 C03A7.13 Y95B8A.t1 T15B12.t1 trap-2 nbet-1 Y71F9AL.9 T03F7.8 nhr-104 mig-5 znf-706 gcy-28
F41G3.18 pas-3 C31H5.4 Y59E1B.t2 21ur-13851 F02D10.11 Y4C6B.98 F40F9.14 21ur-1357 irg-2 tig-3 C45B11.9 linc-97 tmem-107 F38H4.16 F08G12.3 T23F1.8 F56H11.11 K07C10.t1 hpk-1 pcp-1 rsr-1 cup-14 pac-1 F43D2.7
lsy-12 linc-167 C44C11.5 W10C8.9 ZK622.4 C40H5.t1 elo-2 F25H9.7 ZK1290.13 C18H9.6 sdpn-1 atp-2 flcn-1 ZK816.3 cox-5A F37C4.5 alh-5 21ur-6602 F35E12.6 K04G7.1 F41E6.15 21ur-1139 hprt-1 R07E4.5 atg-2

Factor: O76668
